Set: condensation
Species: Homo sapiens
Database: Harmonizome dataset GeneRIF Biological Term Annotations
Set type: biological term
Association: gene-biological term associations from literature-supported statements describing functions of genes
Measurement: association by literature curation

Genes (50):
TGM1 RCC1 H2AX BAG6 ALS2 ALAD H1-7 KISS1R CHFR PTPRC EP300 CLCN3 CHGA SOD1 APP SERPINA1 BMP2 EMP1 CBX5 NCAPD3 AKT1 DCLRE1A NPM3 ATRX CASP3
CLASP2 TNP2 SIRT1 ACIN1 CAMK2G UBE4A ROCK2 LMAN1 MCPH1 CASP7 CRYAA CDH2 PRF1 MIR34A SIRT2 LMNB1 H1-5 TP53BP1 EPHA5 AURKB MTOR PHF13 MST1 CASP6 CDK1
